microRNA set: FGA
Species: Homo sapiens
Database: miEAA, miRTarBase mature

microRNAs (5):
- hsa-miR-144-3p
- hsa-miR-29a-3p
- hsa-miR-29b-3p
- hsa-miR-29c-3p
- hsa-miR-409-3p
